Organism: Danio rerio
Source: Gene Ontology annotations
Aspect: biological process
Evidence codes: IBA biological aspect of ancestor

Genes annotated directly (2):
- lamp1b (lysosome associated membrane protein 1b): involved in, IBA
- lamp5 (lysosome associated membrane protein 5): involved in, IBA

Further genes annotated to more specific terms (88):
lrwd1, nup88, ubl4a, kpna3, pex12, sec61g, ipo13b, mib1, sec61a1b, ran, sorl1, neurl1b, nup107, nup62l, gnptab, bcs1l, nup98, si:dkey-82o10.4, tprb, hspa8, pex2, romo1, prickle1b, nup85, tpra,
mon1bb, dzip1, vps36, mon1a, nup93, tnpo2b, nup188, pom121, tomm20b, nup35, nup133, tram1, kpna5, dnajc19, nipblb, vps37ba, fam53b, ipo11, timm23a, pex14, srp54, grpel2, pam16, kpna6, ipo13a,
tomm40, dnajc15, hikeshi, pex5lb, vps25, sgtb, snf8, timm17b, kpna1, nup54, vps37d, mon1ba, pttg1ip2, ipo5, timm50, oxa1l, mtx3, scarb2b, ipo4, snupn, rab3gap2, srpra, kpnb1, ptpn23a, tnpo1,
vps41, nutf2, nipbla, cox18, srp72, pttg1ipa, nup153, timm21, ptpn23b, lonp2, get3, spcs2, vps8

GO term: establishment of protein localization to organelle
The directed movement of a protein to a specific location on or in an organelle. Encompasses establishment of localization in the membrane or lumen of a membrane-bounded organelle.
Identifier: GO:0072594
Synonyms: establishment of protein localisation to organelle
Parent terms: is a establishment of protein localization
Child terms with annotated genes: protein import into nucleus (35); protein transmembrane import into intracellular organelle (16); protein insertion into mitochondrial membrane (5); ubiquitin-dependent endocytosis (2); establishment of protein localization to chromosome (3); establishment of protein localization to endoplasmic reticulum (11); establishment of protein localization to peroxisome (5); establishment of protein localization to vacuole (16)
